Organism: Homo sapiens
Source: ChEA3 tissue library, brain
Content: genes co-expressed with the factor in samples of this tissue

Co-expressed genes (300):
KCNH5, LRP1B, ATRNL1, BTBD8, OTOGL, HERC1, MYO5A, PCLO, KCNMA1, SLC4A10, MYCBP2, TMOD2, GRIA2, GRIN2B, ANK2, FRMPD4, STXBP5L, SCN2A, HIVEP2, FMN1, KCTD16, NRXN1, GRIN2A, PLCB1, ERC2,
GXYLT1P3, MAP2, ZNF483, CREG2, SPTBN1, ARHGAP20, SCN8A, KALRN, MEF2C, KCNS2, STXBP5, SYNE1, FBXW7, PIK3R1, RYR2, ADGRB3, NBEA, DLG2, NEGR1, PPFIA2, CHL1, TRHDE, CDKL5, GABRB2, LRRC7,
UNC80, FUT9, ARHGEF12, SYT16, PEX5L, C4orf50, ANK3, KCNH1, GRM5, CSRNP3, SHC3, FREM3, SAMD12, DCLK1, GUCY1A2, RP6-60B16.1, SLC8A1, EPHA6, NALCN, SMARCA2, SCN1A, RASGRF2, AKT3, LRFN5, HOMER1,
RIMS1, RPL39P29, MAPK9, HCN1, TRPC5, DMXL2, MRTFB, EML2, OXR1, RGS7BP, GDA, PAK3, DOCK3, NRSN1, BLTP1, TMEM132B, KCNQ5, CNTN1, HS6ST3, RXFP1, PTPRT, DGKI, UNC13C, LRRK2, GRIK2,
SORL1, ATP2B1, DOK6, KIF5C, MAPK10, KCNB1, KCNC2, CSMD3, CHRM3, LMBRD2, CSMD1, SV2B, VPS13C, FAM169A, SGIP1, AKAP11, VPS13D, CTB-127M13.1, FRY, NTRK3, KIAA1549L, DMD, PCDH9, EPS15, IPCEF1,
B3GALT2, ERICH3, SATB2, GABRA4, RP11-667F9.1, NETO1, PRKCB, RAB3C, REPS2, GRM7, GRIA3, CLSTN2, DST, CADM2, SYT1, CNTN5, ZDHHC23, RAPGEF4, HTR1F, KIF3A, JAKMIP1, HTR2A, LNX1, CALM1, GPR179,
PLPPR4, THRB, SPARCL1, GABRA1, UBR3, GLRA3, CACNA1E, TAFA1, AKAP6, LONRF2, GPRASP1, KCTD10P1, PDE4DIP, RIMS2, FRRS1L, HECW2, RORB, VPS13A, CNKSR2, KCNA2, ERBB4, MDGA2, CAMSAP2, SLC24A2, RP11-556G22.1,
DYNC1H1, DLGAP2, LYST, ITPR1, TNR, NR3C2, LRRTM2, ATP8A2, DPY19L2P1, SGTB, AJAP1, IQCJ, ATXN1, SLC2A13, KCNN2, CDH9, RGPD6, RAPGEF2, WDFY3, PJA2, CBLN2, FLRT2, CLASP2, GABRA2, ADAM22,
ARFGEF3, CACNA2D1, PDP1, DOCK9, ROCK2, AK5, RAB27B, TNIK, C11orf87, GPR61, GLS, R3HDM1, AP000769.1, VSNL1, KPNA5, C1QL3, RIMBP3, MLIP, SLC7A14, CACNB4, ARHGAP26, XKR4, NECAB1, KRT222, HECW1,
WI2-1896O14.1, ARHGAP21, NAV3, FAM135B, PPP4R4, LSAMP, SPTAN1, SMG1P1, RP11-780M14.1, TTN, TMSB4XP6, AC000041.8, NFAT5, TAFA2, DLGAP1, TTLL7, MAN1A2, MACF1, SLC8A3, BRINP2, MYO9A, ADGRL3, NEDD4, SERTM1, ARHGAP32,
TLN2, NLK, ROS1, ST8SIA3, PCDH7, DIO2, ARHGEF9, CDK14, CACNA2D3, DCAF6, CCDC144A, WDR17, MAGI2, CNTN3, RABGAP1L, KCNV1, HLF, ZFYVE9, RPS29P22, VSTM2A, OPCML, BMPR2, RALGAPA1, UNC13A, ITSN2,
KIF1B, OPA1, CCSER1, MTMR7, ABCB10P4, ATP8A1, CPEB3, MAP3K5, AL596220.1, WDR47, DOP1A, TMEM132D, SLC1A2, CTNNA2, PGM2L1, GRK3, NAP1L2, NSFP1, NF1, DNM3, ZNF831, RGS4, PEG3, HSPA12A, SORBS1

Transcription factor: ZNF804B (zinc finger protein 804B)
